VMA21
Homo sapiens, miEAA, NPInter mature

microRNAs (81):
hsa-miR-1183 hsa-miR-1238-3p hsa-miR-126-3p hsa-miR-1269a hsa-miR-1297 hsa-miR-1323 hsa-miR-135a-3p hsa-miR-137-3p hsa-miR-154-3p hsa-miR-16-2-3p hsa-miR-181a-3p hsa-miR-181b-5p hsa-miR-187-3p hsa-miR-18a-3p hsa-miR-18b-3p hsa-miR-190a-5p hsa-miR-190b-5p hsa-miR-199a-3p hsa-miR-199b-3p hsa-miR-202-3p hsa-miR-219a-2-3p hsa-miR-222-3p hsa-miR-26a-1-3p hsa-miR-26a-2-3p hsa-miR-26b-3p
hsa-miR-29a-3p hsa-miR-302a-3p hsa-miR-3127-5p hsa-miR-3129-5p hsa-miR-3133 hsa-miR-3136-5p hsa-miR-3137 hsa-miR-3159 hsa-miR-3163 hsa-miR-3189-3p hsa-miR-338-3p hsa-miR-340-3p hsa-miR-34b-3p hsa-miR-372-3p hsa-miR-373-3p hsa-miR-374a-3p hsa-miR-376a-3p hsa-miR-376b-3p hsa-miR-4262 hsa-miR-4276 hsa-miR-4328 hsa-miR-450b-3p hsa-miR-452-3p hsa-miR-466 hsa-miR-4735-3p
hsa-miR-500a-3p hsa-miR-501-3p hsa-miR-518d-3p hsa-miR-518e-3p hsa-miR-518f-3p hsa-miR-519a-3p hsa-miR-519b-3p hsa-miR-519c-3p hsa-miR-520c-3p hsa-miR-522-3p hsa-miR-523-3p hsa-miR-526a-5p hsa-miR-541-3p hsa-miR-548g-3p hsa-miR-548o-3p hsa-miR-548s hsa-miR-553 hsa-miR-562 hsa-miR-570-3p hsa-miR-580-3p hsa-miR-589-3p hsa-miR-590-3p hsa-miR-600 hsa-miR-603 hsa-miR-607
hsa-miR-616-3p hsa-miR-630 hsa-miR-635 hsa-miR-653-5p hsa-miR-888-3p hsa-miR-92a-1-5p
